Transcription factor: EOMES (eomesodermin)
Species: Homo sapiens
Database: ChEA3 tissue library, urinary
Content: genes co-expressed with the factor in samples of this tissue

Co-expressed genes (300):
GZMA, CD8B, TRAC, GZMK, MTND6P4, XCL2, SIT1, FCRL6, AC092933.3, RP11-40C6.2, CCL4, HCST, CCL4L2, SIRPG, CTA-276O3.4, RP5-1174J21.1, AC008759.1, RPS23P8, RP11-12M9.3, IGHG3, MTND4P24, IFNG, CD37, MTND6P3, RP11-277P12.6,
TRGC2, TRBC2, GMFG, CD8A, RPL7P9, TPSAB1, TPSB2, XCL1, RP11-345J4.6, RPL41P2, RP11-563H6.1, IGHGP, RP11-253E3.1, IGLC1, EIF1P3, CRTAM, CCL8, CXCR3, CTD-2184D3.1, RPS3AP6, AC008065.1, RPL18AP3, IGLC7, RP11-36C20.1, RP11-328L11.1,
RPL7P2, MTND4P13, MTND4LP1, RP11-67P15.1, RP11-174N3.4, RP11-692N5.2, RP5-1052M9.1, PPIAL4E, IGHG4, BCL11B, RPL34P34, CXCL13, HMGB1P22, CD3D, MTCO2P2, RP11-425L10.1, RPS20P14, RPL35AP4, KLRF1, TIGIT, CD2, ADCYAP1, CYCSP45, GFI1, TAGAP,
RPL32P14, RP11-234N17.1, AL645728.1, CD4, CLEC9A, RP11-283C24.2, IGFLR1, CTD-2320J21.1, CTSW, CTB-159G17.3, RP11-24C14.1, CH17-8C20.5, CXCR4, RPL23AP59, RP11-655G22.2, RP11-302F12.1, TRBC1, ATP5F1EP2, SLAMF6, ACKR1, COX7CP1, MTCO1P3, TBX21, MS4A7, AC012671.2,
ROBO2P1, AC019084.7, TIMM8BP2, BTF3P11, CD247, BTF3P14, RP11-404E12.1, RP11-478C6.4, CMTM7, HLA-DRB3, AC092066.6, IGHV7-34-1, BTN3A1, CLEC4A, CTC-505O3.1, NKG7, GGTA1P, CTD-2528L19.3, RTN3P1, GIMAP5, RP5-1099D15.1, RGS1, AC009245.3, HLA-DPB1, LTB,
CALHM6, CD3G, ARL2BPP6, RP11-771F20.1, APOBEC3C, TRBV3-1, FGFBP2, RGS10, RP11-761N21.2, GZMM, CCDC74BP1, RP11-230C9.1, FCGR1BP, AC005786.3, SIGLEC7, RP11-51F16.8, RP11-43D4.2, MTND1P23, WAS, APOBEC3H, FYB1, PIM2, AC073657.1, BCL2A1, IGLC6,
GLCCI1, SH2D1A, CD52, KLF2, DERL3, TYROBP, CCDC152, NDUFS5P5, AC007347.1, MS4A4A, RGS13, GPSM3, HLA-DRB1, AC079767.3, RPS29, TOMM7, RP4-717I23.2, EVI2A, AC025750.5, CTC-398G3.1, KLRK1, GPR18, HLA-DOA, EVI2B, BTN3A2,
CIMIP2A, C1QA, ALOX5AP, CD69, PTPRCAP, AP001052.1, ARHGAP30, CPNE5, PRF1, ANKRD36P1, TMSB4XP4, GIMAP7, IGHV1-68, FSCN3, RP1-102E24.1, AC097713.5, GZMH, HCLS1, IL2RB, NCR3, MS4A2, RP1-273G13.2, RPS3AP25, HLA-DRB4, CXCR6,
COX17, RGS2, AF277315.13, RUNX3, FCER1G, PSMB10, PDCD1, RPL30P7, RPL5P22, CD79A, SCML4, BACC1, IGLC2, HLA-DRA, TNFRSF17, TENT4B, AC008914.1, TRBV14, AC009961.5, CD3E, SNRPFP1, FPR3, FAM30B, MAX, IFITM2,
RP11-294C11.2, PEX39, MT-ATP8, RP11-162A23.5, DCANP1, CTLA4, LSM6P2, CTD-2555K7.1, HLA-DPA2, RPL13AP6, RP11-569H17.1, IGKC, SNX20, RP11-244J10.1, ADA2, C1QB, RPS15AP17, ZNF683, NCF1C, SLC15A3, PYHIN1, CTD-2086L14.1, CD48, RP11-550C4.4, CD300A,
OR4D6, OR2W5, RPL23AP74, SECTM1, IGLJ3, RP11-174E22.2, RNASE1, C19orf38, RP11-388M20.7, PDCD6, PLAAT4, SH3KBP1, C1QC, TRMT112, SOCS1, RP11-69L16.3, LPXN, MGC2752, CLECL1, RP11-598D12.1, CCR5, HVCN1, KRTCAP2, IL2RG, RPS13P2,
AC092580.1, RP11-298I3.5, RP11-372E1.1, VMA22, CD200R1, SEC11C, SLC25A28, PLEK, CD53, CARINH, RP11-707G14.8, PTAFR, TMEM258, CX3CR1, HLA-DOB, FCGR1A, FN3KRP, NR4A2, XKRYP6, GIMAP1, CASP8, RGCC, TRAV8-4, RPL26P19, MTCO1P24
